Organism: Gallus gallus
Source: Gene Ontology annotations
Aspect: molecular function
Evidence codes: IEA electronic annotation

Genes annotated directly: enables, IEA (5):
HK3, HK1, HKDC1, GCK, HK2

GO term: hexokinase activity
Catalysis of the reaction: ATP + D-hexose = ADP + D-hexose 6-phosphate.
Identifier: GO:0004396
Parent terms: is a phosphotransferase activity, alcohol group as acceptor; is a carbohydrate kinase activity
Child terms with annotated genes: glucokinase activity (3); fructokinase activity (3); mannokinase activity (2)
